CST complex
Xenopus tropicalis, Gene Ontology annotations

A complex formed by the association of Cdc13 (CTC1 in mammals) with Stn1 in yeast (OBFC1 in mammals) and Ten1 protein (also TEN1 in mammals) with single-stranded telomeric DNA. The CST complex plays a role in telomere protection.

Identifier: GO:1990879
Parent terms: is a nuclear telomere cap complex
Aspect: cellular component
Evidence codes: IBA biological aspect of ancestor; IEA electronic annotation

Genes annotated directly (3):
- ctc1 (CTS telomere maintenance complex component 1): part of, IBA
- ten1 (TEN1 CST complex subunit): part of, IEA; IBA
- stn1 (STN1, CST complex subunit): part of, IEA; IBA
